Disease: diarrhea 10, protein-losing enteropathy type
Species: Homo sapiens
Database: GenCC gene-disease validity submissions
Identifier: MONDO:0032586

Genes (1):
- PLVAP (plasmalemma vesicle associated protein): moderate (autosomal recessive, Ambry Genetics); strong (autosomal recessive, Labcorp Genetics (formerly Invitae)) PMID:22782339 PMID:26207260; strong (autosomal recessive, PanelApp Australia) PMID:26207260 PMID:29661969
